Cell type: Immune cells, Left ventricle
Species: Mus musculus
Database: singleCellBase
Papers: WWP2 regulates pathological cardiac fibrosis by modulating SMAD2 signaling
Tissue: Left ventricle

Markers, PMID 31399586 (3):
- Ptprc (protein tyrosine phosphatase receptor type C)
- Ccr2 (C-C motif chemokine receptor 2)
- Cd163 (CD163 antigen)
